GO term: negative regulation of constitutive secretory pathway
Species: Gallus gallus
Database: Gene Ontology annotations
Description: Any process that stops, prevents or reduces the frequency, rate or extent of constitutive secretory pathway.
Identifier: GO:1903434
Synonyms: down regulation of constitutive secretory pathway; down-regulation of constitutive secretory pathway; downregulation of constitutive secretory pathway
Parent terms: is a negative regulation of exocytosis; is a regulation of constitutive secretory pathway
Regulates: negatively regulates constitutive secretory pathway
Aspect: biological process
Evidence codes: IEA electronic annotation

Genes annotated directly (1):
- RAB33B (RAB33B, member RAS oncogene family): involved in, IEA
